Kinase: PAK5 (p21 (RAC1) activated kinase 5)
Species: Homo sapiens
Database: KEA3, HIPPIE library
Content: binding partners from HIPPIE

Interacting proteins (80):
AMZ2, AP2S1, ARHGEF11, ARHGEF2, ARHGEF7, ARMC7, ARRB2, ATP5PD, ATP5PO, ATPAF2, AURKA, BAD, BCKDHA, C1QBP, CARD9, CCDC138, CCDC59, CCNG1, CDC42, CHCHD2, CLPB, CRBN, ECH1, ECHDC1, EMD,
EXOSC1, FBLN1, FHL3, GATD1, GCC1, GMPPA, HIGD1A, HTRA2, IDE, LENG1, LZTS2, MAP2K1, MAP2K4, MICOS13, MIPEP, MRPL39, NDUFV1, NFS1, NME4, OBSL1, OXCT1, OXCT2, PAK4, PAK5, PDLIM7,
PHYHIPL, PKM, PLK1, PMPCA, PMPCB, POLDIP2, PREP, PRPF31, PSMF1, RAC1, RAF1, RBM6, RPA3, S100A7, S100A9, SHMT2, SLC25A5, SORBS3, SUPT4H1, SUPT5H, TANC2, TBC1D2B, TTC19, TUBGCP4, UBR2,
USP7, UXT, XPNPEP3, YWHAZ, ZNF598
